Parkinson disease
Rattus norvegicus, PANTHER Pathway, Enrichment Map gene sets

Identifier: P00049
Note: members projected from human orthologs

Genes (43):
- Gpr37l1 (G protein-coupled receptor 37-like 1)
- Psmb7 (proteasome 20S subunit beta 7)
- Cask (calcium/calmodulin dependent serine protein kinase)
- Mapk8 (mitogen-activated protein kinase 8)
- Psma6 (proteasome 20S subunit alpha 6)
- Elk1 (ETS transcription factor ELK1)
- Ndufv2 (NADH:ubiquinone oxidoreductase core subunit V2)
- Gpr37 (G protein-coupled receptor 37)
- Ccne1 (cyclin E1)
- Psma5 (proteasome 20S subunit alpha 5)
- Mapk9 (mitogen-activated protein kinase 9)
- Psma7 (proteasome 20S subunit alpha 7)
- Septin2 (septin 2)
- Stx12 (syntaxin 12)
- Mapk14 (mitogen activated protein kinase 14)
- Snca (synuclein alpha)
- Th (tyrosine hydroxylase)
- Sfn (stratifin)
- Pld2 (phospholipase D2)
- Psmb10 (proteasome 20S subunit beta 10)
- Septin5 (septin 5)
- Ywhaz (tyrosine 3-monooxygenase/tryptophan 5-monooxygenase activation protein, zeta)
- Mapk3 (mitogen activated protein kinase 3)
- Slc6a3 (solute carrier family 6 member 3)
- Ywhag (tyrosine 3-monooxygenase/tryptophan 5-monooxygenase activation protein, gamma)
- Ccne2 (cyclin E2)
- Stx7 (syntaxin 7)
- Mapk1 (mitogen activated protein kinase 1)
- Ywhab (tyrosine 3-monooxygenase/tryptophan 5-monooxygenase activation protein, beta)
- Psmb1 (proteasome 20S subunit beta 1)
- Psmb3 (proteasome 20S subunit beta 3)
- Prkn (parkin RBR E3 ubiquitin protein ligase)
- Ywhae (tyrosine 3-monooxygenase/tryptophan 5-monooxygenase activation protein, epsilon)
- Psma2 (proteasome 20S subunit alpha 2)
- Ywhah (tyrosine 3-monooxygenase/tryptophan 5-monooxygenase activation protein, eta)
- Septin1 (septin 1)
- Psma1 (proteasome 20S subunit alpha 1)
- Sncaip (synuclein, alpha interacting protein)
- Mapk10 (mitogen activated protein kinase 10)
- Psma4 (proteasome 20S subunit alpha 4)
- Mapk15 (mitogen-activated protein kinase 15)
- Mapk12 (mitogen-activated protein kinase 12)
- Psma3 (proteasome 20S subunit alpha 3)
